# smooth endoplasmic reticulum membrane

Organism: Xenopus tropicalis
Source: Gene Ontology annotations
Aspect: cellular component
Evidence codes: IBA biological aspect of ancestor; IEA electronic annotation

The lipid bilayer surrounding the smooth endoplasmic reticulum.

Genes annotated directly (2):
- aqp8 (aquaporin 8): located in, IEA
- ttyh1 (tweety family member 1): is active in, IBA

Identifier: GO:0030868
Synonyms: SER membrane; smooth ER membrane
Parent terms: is a endoplasmic reticulum membrane; is a bounding membrane of organelle; part of smooth endoplasmic reticulum
